# GLI1 (GLI family zinc finger 1)

Organism: Homo sapiens
Source: ChEA3 tissue library, cervix
Content: genes co-expressed with the factor in samples of this tissue

Co-expressed genes (300):
OLFM2, ABCG4, KLF2P1, CA11, COL26A1, SYPL2, CACNA2D2, ARMC12, RIMS3, HOXC4, APLP1, GPR3, DKKL1, NLGN2, HOXC8, SMIM45, PRR36, MAGEA5P, HOXC6, MBOAT7, PPFIA3, WLS, CCDC92B, SH2D7, HOXD9,
SCG2, TMEM94, HPCA, NELFCD, IGLON5, C19orf81, MIR1199, CIB2, VPS37D, PCYOX1L, RP4-740C4.5, GAGE13, UNC5CL, ASIC3, DIRAS1, ENTPD2, CPT1B, ZMYM3, NIPSNAP1, PPT2-EGFL8, SLC5A6, AC018755.16, NXPH4, RP11-15H7.2, TMEM88,
BRSK2, CTSZ, ATP2A1, PRRT1, MAGEA3, SLC4A9, SERTAD2, NPY4R2, CT45A2, SOHLH2, RBPMS2, ATG4B, PIANP, RP5-875O13.7, POM121L2, BCRP6, MAPK11, CNGA4, FBXO41, ACO2, MT-ND3, SP9, POMGNT1, FKBP10, CDK18,
DHRS11, PRRT4, C19orf73, ROGDI, CITED1, ANKRD13B, LIN7B, GP1BB, RSAD1, C1QL4, DLX2, SLC8A2, FAM220CP, OTOL1, ECEL1, RNASEH1P2, NPY4R, KAAG1, NRTN, HABP4, KLHDC8A, BCORL1, FAM229A, CD70, BEND4,
NPRL2, RTN2, TMEM179, SPTBN4, NALF2, TMEM63B, MED15P8, MEIOB, FBXO44, AC133551.1, HMGB3P18, CAMKV, LIN28B, STRADA, CCDC137, TP53TG3F, GRID2, ALDH4A1, IGLVIVOR22-1, ISYNA1, MAGEA4, RASSF1, HYAL1, DNAI1, DCDC2,
TRIML1, RAB39B, DRC4, RNASEH1P1, NF1P8, LPCAT3, DASS-161H22.6, SYT3, SOX2, ADGRG6, SLC29A1, RP11-510P12.1, DLX1, NRGN, HOXC9, AC092013.1, CLDND2, FAM234A, TLE6, CBLN1, HMX1, CRELD1, CBS, FBLN2, ENTREP2,
AIFM1, KIF1A, OR8A1, RGS4, ARRB2, GATA4, MDC1, MMRN1, TLE2, SEMA6C, GCGR, CA8, AC243734.1, XXBAC-BPG248L24.12, SLC43A3, SYT7, PAFAH1B3, ZNF589, FOXE3, SHISA7, GUCA1B, TMEM147, MKNK2P1, LAMB2, RP11-129H15.1,
GS1-600G8.4, PAX2, SLC25A35, KIF5A, AGPAT1, RP11-191H23.1, TP53TG3C, TSEN34, SOX8, DLG4, IRF3, SPRY1, CCT7P2, IGSF8, KISS1R, NPTX1, PPM1J, DUSP15, SEMA3D, ATAT1, USP44, SIGMAR1, RP11-404K5.1, METAP1D, SAXO4,
MAGEA12, PALM3, ZSCAN1, NF1P10, SYCE3, MRPS36P5, HOXB5, CKMT1B, AC090945.1, PRPF40B, XXBAC-BPG32J3.22, AC145212.2, CTD-2583A14.11, SLC6A16, RP11-364B14.3, SYN1, NKAIN1P1, EPOR, RPS27P25, TSEN54, ENTREP3, GABRD, RP5-1033K19.2, CLUHP4, NME4,
FAM171A2, TBC1D3P1, PAQR6, CADM4, IP6K2, ZNF280A, NR1H3, CCER2, TNNI3, RP5-961K14.1, MATCAP1, ZNF580, PI4KAP1, NKX2-5, CDPF1, RP11-47A17.2, YJEFN3, GLDC, TBC1D3, LRRC53, BCL2L12, OLIG2, TRIM3, RP1-130H16.18, TP53TG3GP,
AC023491.2, CKMT1A, MYOM2, MRPS18AP1, DUSP13B, S1PR5, NLRP4, BPIFB4, DPP3P2, DRD5P2, SYNGAP1, MLF2, SIRT3, ZNF705D, RP11-536C10.17, ZNF705G, CH507-9B2.5, DUX4L17, CH17-13I23.1, ADORA1, HOXD10, RP11-165D20.1, CARD18, CDRT15P10, ATXN3L,
SOX12, SPMIP2, IGHV2OR16-5, TMEM183AP1, TINAG, AC007386.3, DEFB134, DUX4L19, KDELR1, NR5A2, CEND1, CES5AP1, PSD2, PRR7, HCRTR2, PPP1R1A, CDH24, RP11-436H11.1, DNMT3B, HOXD1, GAS2L2, KCNQ4, VN1R51P, PIMREG, LDB1
